Organism: Homo sapiens
Source: Probes & Drugs

Targets (26):
- MAPT (microtubule associated protein tau): biochemical pActivity 4.7
- GFER (growth factor, augmenter of liver regeneration): biochemical pActivity 5.5
- CYP3A4 (cytochrome P450 family 3 subfamily A member 4): biochemical pActivity 4.7
- BLM (BLM RecQ like helicase): biochemical pActivity 4.65
- MAPK1 (mitogen-activated protein kinase 1): biochemical pActivity 4.4
- THRB (thyroid hormone receptor beta): biochemical pActivity 4.25
- NFKB1 (nuclear factor kappa B subunit 1): biochemical pActivity 6.25
- MEN1 (menin 1): biochemical pActivity 4.55
- TP53 (tumor protein p53): biochemical pActivity 4.65
- KMT2A (lysine methyltransferase 2A): biochemical pActivity 4.55
- LMNA (lamin A/C): biochemical pActivity 4.85
- RECQL (RecQ like helicase): biochemical pActivity 5.65
- CYP2C9 (cytochrome P450 family 2 subfamily C member 9): biochemical pActivity 5.9
- HPGD (15-hydroxyprostaglandin dehydrogenase): biochemical pActivity 4.85
- TTR (transthyretin): biochemical pActivity 6.12
- FTL (ferritin light chain): biochemical pActivity 4.9
- PMP22 (peripheral myelin protein 22): biochemical pActivity 4.02
- AMPC: biochemical pActivity 5.25
- ALDH1A1 (aldehyde dehydrogenase 1 family member A1): biochemical pActivity 4.9
- HSD17B10 (hydroxysteroid 17-beta dehydrogenase 10): biochemical pActivity 5.05
- GPR35 (G protein-coupled receptor 35): cellular pActivity 4.66
- GMNN (geminin DNA replication inhibitor): biochemical pActivity 4.5
- HIF1A (hypoxia inducible factor 1 subunit alpha): biochemical pActivity 5.3
- PHKA2 (phosphorylase kinase regulatory subunit alpha 2): biochemical pActivity 4.7
- KDM4E (lysine demethylase 4E): biochemical pActivity 4.95
- TSHR (thyroid stimulating hormone receptor): biochemical pActivity 4.7

Compound: Ro 41-0960
